# PD138769

Organism: Homo sapiens
Source: Probes & Drugs

Targets (7):
- JAK1 (Janus kinase 1): covalent; biochemical pActivity 7.46
- JAK3 (Janus kinase 3): covalent
- JAK2 (Janus kinase 2): biochemical pActivity 7.29
- FLT3 (fms related receptor tyrosine kinase 3): covalent
- TTK (TTK protein kinase): covalent; biochemical pActivity 6.67
- AURKA (aurora kinase A): covalent; biochemical pActivity 7.37
- TYK2 (tyrosine kinase 2): covalent; biochemical pActivity 6.39
